NLRP1 inflammasome complex
Rattus norvegicus, Gene Ontology annotations

An inflammasome complex that consists of two components, NLRP1 (NALP1) and caspase-1 or caspase-5. The exact mechanisms of NLRP1 activation remain obscure, but potassium ion efflux appears to be essential.

Identifier: GO:0072558
Synonyms: NALP1 inflammasome complex
Parent terms: is a canonical inflammasome complex
Aspect: cellular component
Evidence codes: IBA biological aspect of ancestor; IDA direct assay; IEA electronic annotation; ISO sequence orthology; ISS sequence or structural similarity

Genes annotated directly (4):
- Casp12 (caspase 12): part of, IBA
- Casp1 (caspase 1): part of, ISS; ISO
- Nlrp1a (NLR family, pyrin domain containing 1A): part of, ISS; ISO
- Pycard (PYD and CARD domain containing): part of, IDA PMID:19401709; IEA; ISO
